Latilactobacillus sakei subsp. sakei 23K: curated Gene Ontology annotations
Source: UniProt-GOA
Evidence codes: ISS sequence or structural similarity

glycerol metabolic process (biological process, GO:0006071)
- glpK (Glycerol kinase): involved in, ISS

glycerol kinase activity (molecular function, GO:0004370)
- glpK: enables, ISS
